NANOG-18555785-MESC-mouse
Mus musculus (genes given as human orthologs), Harmonizome dataset ChEA Transcription Factor Binding Site Profiles

Study: PMID:18555785
Set type: transcription factor binding site profile
Association: gene-transcription factor binding site profile associations from low-throughput or high-throughput transcription factor functional studies
Measurement: association by data aggregation

Genes (515):
A4GALT, ABCD4, ABHD2, ABTB1, ACLY, ACOT9, ACTL6A, ACTN4, ADGRA2, ADH7, AK2, AKAP19, ALG12, AMACR, ANKRD37, ANXA11, AP3M2, APOBEC2, APOBR, ARHGAP12, ARHGAP28, ARID4A, ARL3, ARMCX1, ASB16,
ASF1B, ASNS, ATOH1, ATP5F1B, ATP6V1A, ATPAF2, AURKA, B3GNT1, BANP, BASP1, BAZ1B, BCAR3, BCAT1, BCAT2, BIRC6, BMP4, BOD1L1, BTG3, BUD13, BUD23, C11orf24, C1orf159, C1orf174, CACNA2D1, CAMKMT,
CBLN4, CC2D1A, CCDC12, CCDC124, CCDC174, CCDC39, CCDC77, CCN1, CCN2, CCND3, CCNE1, CCP110, CD200R1, CD37, CDC42EP4, CDCA5, CDH3, CDK2AP2, CDK5, CDK5RAP2, CDPF1, CENPL, CEP112, CER1, CERKL,
CHAC1, CHAF1A, CHCHD2, CHCHD3, CHD9, CHEK2, CHMP1B, CHPT1, CIAPIN1, CKS1B, CKS2, CLK1, CLN3, CLPB, CNNM2, CNOT10, COPS6, COPS7B, COQ10A, COQ9, COX6B1, CPEB4, CPSF4L, CRADD, CRELD2,
CRIPTO, CROCC, CSTF1, CSTF3, CTH, CXXC1, CYP2S1, DARS2, DBF4, DCTN2, DDOST, DEDD, DEFB1, DHRS3, DHX38, DNAH14, DNAH5, DNAI7, DNAJC30, DPPA2, DPPA3, DPPA4, DPYSL4, DTL, DUSP10,
DUSP23, DYNC1I2, ECH1, EDN1, EIF2AK3, EIF4E1B, ELMO1, ENKD1, EPC1, ERH, ETFB, ETV1, EXOC3L1, EXOC7, EXOSC2, FAIM, FAM47E, FARSA, FBXO15, FBXO27, FBXO36, FBXO38, FBXO48, FBXW10, FBXW11,
FCGR2B, FGFBP1, FIZ1, FKBP5, FLNB, FUBP3, FZD2, FZD8, GADD45G, GATAD2A, GEMIN4, GET1, GID4, GJA1, GJB3, GJC1, GPD2, GPR139, GPR4, GRAMD1A, GRK6, GSTA4, GSX1, GTF3C6, H2AJ,
H2AX, H2AZ1, H2BC17, H3C11, H3C3, HACD2, HAS3, HCFC1, HCK, HLF, HMBOX1, HMG20A, HMGB2, HNRNPLL, HNRNPR, HOOK2, HOXB1, HSCB, IAPP, ICAM1, ID1, ID2, IDUA, IL17RD, IL27RA,
IL6ST, IMP4, INO80, IRX4, IZUMO1, JAM2, KANK2, KAT7, KBTBD8, KCTD15, KCTD9, KDM3A, KDM8, KHDC4, KHSRP, KIAA0319L, KIF1B, KIFC3, KLHL5, KMT5C, KRT1, KRTDAP, L3MBTL2, LACTB2, LAMA5,
LEMD2, LEPROT, LIPH, LMBRD1, LMO1, LPP, LRRC2, LRRC41, LRRN2, LRRTM3, LY96, LYSMD3, MAGOH, MAP1LC3B, MAP3K3, MCF2, MCM3, MCTS1, MEAK7, MED12, MED29, METTL3, MGME1, MIB2, MKKS,
MKRN1, MLLT6, MME, MOB2, MOBP, MREG, MRFAP1, MRM2, MRPL37, MRPL4, MRPL47, MSH5, MSH6, MTA2, MTERF2, MTFP1, MTHFD1, MTMR12, MTRFR, MTSS1, MVB12A, MVD, MXD1, MYBL1, MYBL2,
MYCN, MYO5A, N4BP3, NAA50, NAT10, NAT8, NCDN, NCOA4, NDRG3, NDUFB4, NDUFB5, NID2, NKX3-2, NOAZFP, NTMT1, NUAK2, NUCKS1, NUDCD3, NUP133, ODAD3, OGA, OR52M1, OS9, PAF1, PATL1,
PCDHGC3, PCDHGC4, PDE4A, PDE6H, PDGFC, PDK1, PDLIM1, PDP2, PEAK1, PHTF2, PIK3R4, PIPOX, PKD2L2, PLCB3, PLCXD1, PLPP1, PLSCR1, PNPLA6, PORCN, POU5F1, PPHLN1, PPP1R15B, PPP1R1A, PREPL, PRKCSH,
PRMT8, PRR11, PRR14, PRRT3, PSMB5, PTBP1, PTGFRN, RAB2B, RAB38, RAB8A, RABGEF1, RAC1, RAP2B, RAPGEFL1, RARG, RBMXL2, RCAN1, RCC1L, RCN1, RECQL5, RFX1, RFX4, RHPN2, RIF1, RIMOC1,
RLIM, RNASEH2B, RNF121, RNF125, RNF151, RPA2, RPE, RPL13A, RPL23A, RPL27, RPLP0, RPRD2, RPS15, RPS2, RPS21, RPTOR, RRM1, RUNX1T1, RYR2, SAP30BP, SARS1, SASS6, SCD, SDHB, SERPINB1,
SESN3, SET, SF3A2, SFRP1, SFSWAP, SFXN2, SH3BP5L, SHCBP1L, SHF, SHISA2, SKA2, SLC12A4, SLC15A1, SLC25A1, SLC25A5, SLC27A2, SLC2A13, SLC39A14, SLC39A2, SLC43A1, SLC4A2, SLC5A1, SLC9A2, SLMAP, SMCR8,
SMS, SNRPC, SNRPN, SNTB2, SNX10, SNX20, SNX5, SOX2, SP2, SPHK2, SPMAP1, SPNS1, SPRED1, SPRY4, SPTLC2, SRMS, SRP19, SRSF11, SRSF2, SSBP4, STARD4, STAT2, STAT3, STEAP4, STIL,
STK35, STK38, STMN1, STT3A, SULF2, SUMO3, SUPT5H, SUSD6, SYNCRIP, SZRD1, TAF6L, TAF8, TATDN2, TBC1D17, TBC1D7, TBC1D9, TECPR1, TENT2, TEX264, TEX36, TEX56P, TFCP2L1, TGFBR3, TIMP4, TINF2,
TLE3, TLE4, TMEFF1, TMEM131, TMEM131L, TMEM132D, TMEM60, TNRC6B, TOP2A, TOR1A, TOX4, TPGS1, TPRKB, TPRN, TRAF7, TRAP1, TRIM25, TRIM45, TSSK6, TTLL3, TUBB4B, TXNDC15, TXNL4B, TYK2, UBE2C,
UBE2D2, UHRF2, UPP1, UQCR10, UQCRH, USF1, VEGFC, VMA22, VPS35L, VSTM5, WBP1L, WSB2, XPNPEP2, XRCC6, XRN2, YWHAG, ZBTB24, ZBTB40, ZFC3H1, ZFP42, ZFPL1, ZFR, ZNF106, ZNF148, ZNF182,
ZNF205, ZNF219, ZNF317, ZNF408, ZNF462, ZNF519, ZNF524, ZNF687, ZNF704, ZNF710, ZNF865, ZNF91, ZNHIT3, ZSCAN5B, ZW10
